Gene set: Choledochal Cyst
Species: Homo sapiens
Database: Harmonizome dataset DisGeNET Gene-Disease Associations
Link: https://www.disgenet.org/browser/0/1/0/C1257796
Set type: disease
Association: gene-disease associations curated from genetic association studies
Measurement: genetic association by data aggregation from genome-wide association and other genetic association studies

Genes (23):
- ADD3 (adducin 3)
- AQP1 (aquaporin 1 (Colton blood group))
- CD14 (CD14 molecule)
- CFTR (CF transmembrane conductance regulator)
- CTRC (chymotrypsin C)
- HMGB1 (high mobility group box 1)
- HNF1B (HNF1 homeobox B)
- IFNG (interferon gamma)
- IL33 (interleukin 33)
- KRAS (KRas proto-oncogene, GTPase)
- MX1 (MX dynamin like GTPase 1)
- PKHD1 (PKHD1 ciliary IPT domain containing fibrocystin/polyductin)
- PPP1R2C (PPP1R2 family member C)
- PRSS1 (serine protease 1)
- REG1A (regenerating family member 1 alpha)
- SCT (secretin)
- SLC4A2 (solute carrier family 4 member 2)
- SMUG1 (single-strand-selective monofunctional uracil-DNA glycosylase 1)
- SPINK1 (serine peptidase inhibitor Kazal type 1)
- TLR3 (toll like receptor 3)
- TP53 (tumor protein p53)
- USP9X (ubiquitin specific peptidase 9 X-linked)
- ZEB1 (zinc finger E-box binding homeobox 1)
